# MDAMB436

Organism: Homo sapiens
Source: Harmonizome dataset DepMap CRISPR Gene Dependency
Set type: cell line
Association: gene-cell line associations by sensitivity of cell line to gene knockdown
Measurement: relative cell proliferation

Genes (492):
ROGDI, FCHSD1, DMXL2, OR52J3, NBN, OR4K17, LXN, XKR4, MYOZ3, TRUB1, ADAMTS1, GPR180, ZNRF4, GJB3, CCDC9B, ADCY7, SPTBN5, LYRM1, OXNAD1, KCNJ6, TIGD6, TSPAN1, KRTAP13-2, MAS1L, APCDD1L,
LAMA5, SCOC, SLIT1, HCAR2, IFRD2, BCAS1, EID1, OR4C13, OR10V1, OLIG1, CFHR1, GRPR, CMAS, AFAP1L2, TRAK2, FZD7, TMEM250, PDIA6, DLG3, IL40, APBB3, GNE, KRTAP19-1, PLAGL1, FHL2,
SCGB3A2, OR52N5, ELL3, SPATA31A1, SMKR1, FBXW8, CLDN14, ULBP2, DPYD, PTGDR2, PDZK1IP1, NUDT11, FHIP2A, HTR4, TRIM55, ZC4H2, ARHGAP10, NLRP10, GREM1, ZNF548, ZNF35, OR6P1, LRRTM3, ALLC, SERINC2,
AHSA1, USP50, C8orf34, ZNF397, CALY, YOD1, NFIA, SEZ6L, LRRC8E, CDK18, MYO5A, NCCRP1, CES2, GUCD1, CCDC117, CLCA1, SKIDA1, SPIN4, CHODL, MCIDAS, ZUP1, SCN3B, PRDX1, DIRAS3, DIO3,
APEX2, LYLDT1, GFPT2, MAP1LC3A, DSG3, HCAR3, DCLK2, TNIP1, GLIPR1L1, CAPG, XRCC1, PPARGC1B, RPRD1A, AWAT2, NCK2, OR4K2, DNAAF19, OR4M1, TROAP, PSKH2, MYH11, LILRB3, SAR1A, SIVA1, CIP2A,
PARP15, TPSAB1, ZNF444, PEX11G, PCSK9, GGACT, CLEC4M, OR2Z1, AHCYL2, EFEMP1, H3C6, CPEB3, ZNF80, CARD14, HSPA6, BTG2, PRSS38, ZNF691, OR4B1, ZSCAN5A, CLBA1, EHD3, ANGPTL4, CHPT1, LIN7A,
PHPT1, RAD18, HMCN1, P2RY14, FBXL22, ID4, MMAA, IRGM, CHIC1, LY6G6C, URAD, MUTYH, PTGS2, ZNF277, VXN, MON2, CA8, TMEM18, ASPG, CDH23, RASSF4, MIF4GD, DOCK7, CSRP2, DUSP26,
OR9K2, TDRD7, ZBED2, KRCC1, KRTAP20-3, C1orf35, HSPB8, CFHR3, TSN, HHATL, ZNF747, LRRC8C, TSLIG3C, REN, APLF, LAMTOR1, ZCCHC13, ANKRD39, KCNH6, POSTN, CMTR2, ASB6, OR4K13, KCTD12, DDX17,
DDX19B, VPS39, PPIP5K1, DCTD, ATG101, ALDH1A1, CWC27, MYO5C, NWD2, PPP1R14C, VSTM2A, IST1, MLLT3, PRR23C, SCNN1B, ZNF543, ID1, TGM4, SLC1A7, UBR1, SLC11A2, ARHGEF37, CADM2, CYB5R5, THOP1,
CHMP1A, NIF3L1, OBSL1, RAB35, RPE65, AZIN2, ST7, TTC16, ENTREP1, TUBA8, XKR9, EXOC7, FAAP24, ARMC10, IER3IP1, KCND2, C1orf52, LARP7, TAS2R7, OR9Q1, TWF2, TMEM237, NDP, IL34, GOLGA8M,
DHRS4L2, SLC27A3, DYNLT4, PSG11, MEMO1, EVA1B, UBALD2, MOSPD1, OR8H1, GNA11, KRTAP23-1, CFDP1, E2F1, LIMCH1, KRT73, ZSCAN29, GAB4, TSPAN8, PNMA6A, HDDC2, CH25H, LIG1, ARMC1, AMH, USP1,
PIK3CD, PHKA1, DHX35, LYZ, NBEAL1, ZKSCAN7, TMC8, SPRN, LPAR4, RAB19, FAM110B, VGLL2, GXYLT1, ANGEL2, AREG, TENT5B, SAXO6, ZNF326, GJC2, FMC1, PXMP4, UBE2Q1, APOBEC3A, COQ8A, DZIP1L,
ACADM, ASCL5, NLRP12, IKBIP, ZNF419, TRMO, LEMD2, SERHL2, ADRA1B, LRRC34, CSF3R, GPATCH1, CNNM2, RAB40A, RHOH, CCNE1, TMEM47, TXNDC12, NKAPD1, TESPA1, SPINK5, MOB3C, SPATA25, CCT6B, SLC35A1,
EGR2, CCL23, GMFB, KRTAP4-9, ANXA6, FAR2, STBD1, BCKDK, MAP10, HIPK4, RO60, TMEM35B, UBE2U, ZNF578, CZIB, PID1, BHLHE23, PCDHGA4, VWA5A, SAMD5, PLEKHM3, PIK3C2B, CHRM2, PMFBP1, SH3GLB2,
EPHB3, MDGA1, CRH, ADAD2, CCL20, PARP14, RASA4B, MIMS2, HS3ST4, FYN, SPARC, SRRM2, FANCM, OR10G4, RASL10A, GRPEL2, PARP1, POLQ, RCAN1, ITPK1, CALB2, AP5B1, CD276, CLPSL2, POLE3,
CFB, TM9SF3, VPS13C, OR2G6, CCL25, POLL, HYI, FBXO38, OR5P2, JUN, OR52N1, PRIMA1, KRTAP19-4, PCDHGA12, CWF19L1, MINDY2, RTL3, CASTOR1, STAU1, AIPL1, AK7, PTPRJ, GZMK, ADAM23, UBE2QL1,
ITPRIPL2, DNAJC15, TIE1, TEX26, CA3, ZNF581, PDILT, CAMLG, LILRB5, B3GAT1, ICMT, NT5E, CRELD2, SCUBE1, CSNK1G1, OR14I1, CACNA1S, TMC4, PRKRIP1, FOXK1, SMYD2, BCL7C, CRYGA, EDN1, TTC7B,
MTRFR, PMS2, TCF21, GPR37, SKOR2, LCN15, ABCB8, MARCHF11, PADI3, IRX3, SGIP1, DOK1, MYCBP, TSPYL2, INSYN1, ANKDD1A, OR52E4, EGLN1, OR10Z1, KCNB2, VPS4A, PTGER3, WDSUB1, MIER1, HEYL,
GALC, ECHDC2, CBR3, TIMD4, NCOA4, ZNF280A, TMEM9, THEM5, TSHR, LIG3, ANKRD53, GSX2, UGT1A4, PIGY, BTG3, LAMA4, OR2A2, STRADB, KRTAP19-7, C1QC, OR5D16, C1QA, BCAP31, NR4A3, MOAP1,
SLC16A5, KCNQ4, EYA1, ROBO4, SLC34A3, FAM13B, LNP1, ZNF560, SULT1A1, HRK, MMACHC, CCDC12, ALPK1, INSIG1, CHTF18, TLX1, P2RY11

Link: https://depmap.org/portal/cell_line/ACH-000573
